abnormality of leukocytes
Homo sapiens, Harmonizome dataset HPO Gene-Disease Associations

An abnormality of leukocytes. (Human Phenotype Ontology, HP_0001881)

Link: http://compbio.charite.de/hpoweb/showterm?id=HP:0001881
Set type: phenotype
Association: gene-phenotype associations by mapping disease genes to disease phenotypes
Measurement: association by data aggregation

Genes (350):
LPIN2, LPP, ADAM17, SALL4, CHEK2, TERT, MYH9, SLX4, FANCF, NSUN2, CBFB, SLC39A4, IGHM, EVC2, MYB, LYL1, AICDA, ERCC3, DSG2, ICOS, SH2B3, CXCR4, FERMT3, RPL35A, NOP10,
NBN, NFKB2, TNFRSF11A, KMT2A, ERCC6L2, USB1, GTF2H5, ETV6, RPL11, GBA1, PDGFRB, JAK2, EOGT, PRDM16, ARHGAP26, RNF168, NEXN, LYST, SCARB2, NPM1, GSS, CD19, ABL1, CYBA, SBDS,
MMAA, TREM2, KRT9, PLN, IL2RA, NF1, STS, PIGL, RECQL4, DKC1, AK2, FASLG, NRAS, MLF1, ITGB2, RAD51C, UNG, TNNI3, ACP5, TET2, RAC2, RAG1, RPS17, THPO, NCF1,
RBM20, MLLT10, TYK2, FANCE, SARS2, RPL26, VPS13B, BAG3, MYPN, TP53, IRAK4, RPL15, BLM, MLH1, SLC46A1, WRAP53, FAT4, MYH6, UNC119, TINF2, PMM2, CD81, FANCC, TPM1, TCN2,
FANCA, ERCC2, NHEJ1, CD79A, PSEN2, CEBPE, PDGFRA, FTCD, CLN3, CASP10, SEMA3E, NSD3, PSEN1, PIK3R1, CSRP3, JAK3, TXNRD2, BRCA2, CBL, NPC1, NLRP3, TNNC1, RPS26, LAMTOR2, RB1,
MAGT1, CD8A, AP3B1, CRYAB, SLC35A1, SCN5A, DCTN4, CCBE1, RTEL1, NOD2, DCLRE1C, CAPN3, FLT3, NUP214, IGLL1, PBX1, FANCB, BLNK, SCN9A, RFXANK, CHD7, ZBTB24, LRRC8A, IKBKG, ZAP70,
BUB1B, CES1, PRF1, MOGS, STAT3, MPL, FANCI, NHP2, ERCC4, CD3D, STXBP2, FANCD2, KIT, PSG1, LRBA, COL1A1, LIPA, SDHA, LBR, NCF2, GATAD1, CIITA, KRAS, SLC7A7, PIK3CA,
STK4, IL7R, CD27, DOLK, RMRP, TBX1, PRKCD, RFX5, LIG4, ERMAP, MMACHC, TYROBP, SETX, SLC35C1, MYBPC3, CEP57, NPC2, SP110, NOTCH1, TAFAZZIN, DES, DOCK8, TERC, STX11, IL21,
BTK, WAS, FBXL4, DOCK6, TCAP, TREX1, DNMT3B, RPS10, CARD11, ADA, BCR, PICALM, IVD, MYH7, FUCA1, KLHDC8B, ARHGEF12, XIAP, TCF3, MVK, RAF1, RPS24, MMUT, PSTPIP1, ATRX,
MDM2, MS4A1, CORO1A, CD79B, ELANE, TNNT2, RPS29, VCL, CR2, CALR, CD40, PCCA, IL2RG, WIPF1, RARA, TBXAS1, ABCD4, STING1, CD3E, CNBP, UMPS, ABCC9, IFIH1, TNFRSF13C, GATA2,
SFTPA2, ADA2, FKTN, FAS, SLC17A5, MSH2, PTPRC, CYBB, LDB3, TMPO, TLX1, PNP, BCL3, CFTR, CD40LG, CASP8, SMARCAL1, JAGN1, MEFV, UNC13D, CDSN, KRT1, SH3GL1, ARHGAP31, CD247,
ACTN2, RPS7, TNFSF12, FMO3, CTC1, GFI1, MYD88, RFXAP, STX1A, TNFRSF1A, B2M, NCF4, EVC, EPG5, ITK, G6PC3, CLCN7, PMS2, FANCM, RBM8A, COG6, MAN2B1, IGHV4-34, POLA1, SMPD1,
LAMA4, SH2D1A, PCCB, BUB3, TTN, RAB27A, GMPS, HAX1, PSMB8, SPINK5, PLCG2, RAG2, PALB2, BRIP1, TGFB1, MMAB, BUB1, PGM3, MSH6, RPS19, AGA, IKBKB, BAX, RBPJ, CAVIN1,
RUNX1, EIF2AK3, DMD, RPL5, FANCL, SLC37A4, PTPN11, GLB1, FHL2, LMBRD1, ACTC1, GATA1, TNFRSF13B, ATM, CEBPA, HLA-B, NEU1, PIK3CD, VPS45, BRAF, SGCD, NSD1, LMNB2, FANCG, GPI
